Structure: M4 neuron
Species: Caenorhabditis elegans
Database: Alliance of Genome Resources curated wild-type expression
Description: Neuron class of one pharyngeal motorneuron.
Identifier: WBbt:0004467
Parent terms: is a pharyngeal motor neuron; is a cholinergic neuron; part of metacorpus

Genes expressed here (50):
- abcf-3 (ABC transporter domain-containing protein): (Nematoda Life Stage, in situ reporter) PMID:25101958
- ace-2 (Carboxylic ester hydrolase): (Nematoda Life Stage, in situ reporter) PMID:26705699
- cam-1 (Tyrosine-protein kinase receptor cam-1): (Nematoda Life Stage, in situ reporter) PMID:10556063
- ceh-100 (Homeobox domain-containing protein): (L4 larva Ce, expression assay) PMID:32814896
- ceh-21 (Homeobox protein ceh-21): (L4 larva Ce, in situ reporter) PMID:32814896
- ceh-28 (Homeobox protein ceh-28): (Nematoda Life Stage, in situ reporter) PMID:18161854; (Nematoda Life Stage, in situ reporter) PMID:17244357; 1 more
- ceh-30 (Homeobox protein ceh-30): (L4 larva Ce, in situ reporter) PMID:32814896
- ceh-34 (Homeobox protein ceh-34): (Nematoda Life Stage, in situ reporter) PMID:20713707; (L4 larva Ce, in situ reporter) PMID:32814896
- ceh-38 (Homeobox protein ceh-38;One cut domain family member): (L4 larva Ce, in situ reporter) PMID:32814896
- ceh-39 (Homeobox protein ceh-39): (L4 larva Ce, in situ reporter) PMID:32814896
- ceh-41 (Homeobox domain-containing protein): (L4 larva Ce, in situ reporter) PMID:32814896
- ceh-44 (Homeobox protein cut-like ceh-44): (L4 larva Ce, expression assay) PMID:32814896
- ceh-48 (One cut domain family member): (L4 larva Ce, in situ reporter) PMID:32814896
- ceh-58 (Homeobox domain-containing protein): (L4 larva Ce, expression assay) PMID:32814896
- ceh-74 (Homeobox domain-containing protein): (L4 larva Ce, in situ reporter) PMID:32814896
- ceh-82 (Homeobox domain-containing protein): (L4 larva Ce, in situ reporter) PMID:32814896
- ceh-88 (Homeobox domain-containing protein): (L4 larva Ce, in situ reporter) PMID:32814896
- ceh-89 (Homeodomain-only protein): (L4 larva Ce, expression assay) PMID:32814896
- cho-1 (High-affinity choline transporter 1): (Nematoda Life Stage, in situ reporter) PMID:26705699; (Nematoda Life Stage, in situ reporter) PMID:33378642
- dbl-1 (Protein dbl-1): (Nematoda Life Stage, in situ reporter) PMID:24690231; (Nematoda Life Stage, in situ reporter) PMID:9847238
- egl-17 (uncharacterized protein): (Nematoda Life Stage, in situ reporter) PMID:9463355
- egl-19 (Voltage-dependent L-type calcium channel subunit alpha): (Nematoda Life Stage, in situ reporter) PMID:9321386
- exc-7 (RRM domain-containing protein): (newly molted young adult hermaphrodite Ce, expression assay) PMID:32550450
- fax-1 (Nuclear hormone receptor family member fax-1): (Nematoda Life Stage, immunohistochemistry) PMID:16183052
- flp-21 (GLGPRPLRF-amide): (Nematoda Life Stage, in situ reporter) PMID:15236235; (Nematoda Life Stage, in situ reporter) PMID:14555955
- flp-5 (GAKFIRF-amide): (Nematoda Life Stage, in situ reporter) PMID:28143932; (Nematoda Life Stage, in situ reporter) PMID:15236235
- gcn-1 (TOG domain-containing protein): (Nematoda Life Stage, in situ reporter) PMID:25101958
- glc-3 (Ig-like domain-containing protein): (Nematoda Life Stage, in situ reporter) PMID:33378642
- glr-8 (Ionotropic glutamate receptor L-glutamate and glycine-binding domain-containing protein): (Nematoda Life Stage, in situ reporter) PMID:33378642; (Nematoda Life Stage, in situ reporter) PMID:11222641
- gpla-1 (Bursicon): (Nematoda Life Stage, expression assay) PMID:35324425
- ins-10 (INSulin related): (Nematoda Life Stage, in situ reporter) PMID:24806678
- irx-1 (Putative iroquois-class homeodomain protein irx-1): (L4 larva Ce, in situ reporter) PMID:32814896
- lin-41 (Protein lin-41): (Nematoda Life Stage, expression assay) PMID:35622497
- lite-1 (High-energy light unresponsive protein 1): (Nematoda Life Stage, in situ reporter) PMID:25640076
- mpz-1 (PDZ domain-containing protein): (Nematoda Life Stage, in situ reporter) PMID:16890216; (Nematoda Life Stage, in situ reporter) PMID:30417267
- nsy-7 (Transcription factor nsy-7): (L4 larva Ce, in situ reporter) PMID:32814896
- rig-3 (Neuronal immunoglobulin domain-containing protein rig-3): (Nematoda Life Stage, in situ reporter) PMID:19341471
- rig-5 (Ig-like domain-containing protein): (Nematoda Life Stage, in situ reporter) PMID:19341471
- ser-7 (G-protein coupled receptors family 1 profile domain-containing protein): (Nematoda Life Stage, in situ reporter) PMID:16204223; (Nematoda Life Stage, in situ reporter) PMID:12969249
- slo-1 (BK channel;Calcium-activated potassium channel slo-1): (Nematoda Life Stage, in situ reporter) PMID:16651552
- smoc-1 (Thyroglobulin type-1 domain-containing protein): (larva Ce, in situ reporter) PMID:30518528; (adult Ce, in situ reporter) PMID:30518528
- sng-1 (Synaptogyrin homolog 1): (Nematoda Life Stage, in situ reporter) PMID:21689733
- spp-12 (Saposin B-type domain-containing protein): (Nematoda Life Stage, in situ reporter) PMID:35324425
- sptf-3 (Specificity protein transcription factor 3): (Nematoda Life Stage, in situ reporter) PMID:23851392
- syg-1 (Ig-like domain-containing protein;Synaptogenesis protein syg-1): (Nematoda Life Stage, in situ reporter) PMID:19341471
- trh-1 (THR-like peptide hormone): (Nematoda Life Stage, in situ reporter) PMID:28461507
- unc-17 (Vesicular acetylcholine transporter unc-17): (Nematoda Life Stage, in situ reporter) PMID:26705699; (Nematoda Life Stage, in situ reporter) PMID:33378642; 1 more
- unc-32 (V-type proton ATPase 116 kDa subunit a 1): (Nematoda Life Stage, in situ reporter) PMID:7581455
- unc-47 (Vesicular GABA transporter): (Nematoda Life Stage, in situ reporter) PMID:27740909
- zag-1 (Zinc finger E-box-binding homeobox protein zag-1): (L4 larva Ce, in situ reporter) PMID:32814896; (Nematoda Life Stage, in situ reporter) PMID:30291162; 1 more
